Gene set: positive regulation of lipid metabolic process
Species: Homo sapiens
Database: Harmonizome dataset GO Biological Process Annotations 2023
Description: Any process that activates or increases the frequency, rate or extent of the chemical reactions and pathways involving lipids. (Gene Ontology, GO_0045834)
Link: http://amigo.geneontology.org/amigo/term/GO_0045834
Set type: biological process
Association: gene-biological process associations from curated gene annotations
Measurement: association by literature curation

Genes (25):
ADIPOQ AKT1 ANGPTL3 APOA2 APOA5 APOE CREB1 CREBL2 DISP3 EEF1A2 F2 FLNB HSD17B13 IL1B INS MLST8 MLXIPL MTOR NR1H3 PCK1 PPARA RPTOR SIRT4 SORBS1 ZBTB20
